Organism: Mus musculus
Source: DIANA-TarBase v9

Targets supported by HITS-CLIP (28):
Aldoa, Apc, Arl5a, Ash1l, Bmp2k, Cbx5, Cdcp1, Cep170b, Ddx10, Dnajc7, Dock10, Dock8, Erbb3, Fam8a1, Hyou1, Il6st, Lif, Nfya, Notch1, Papolg, Ptpn2, Rdh10, Smchd1, Tcp1, Tgfbr1,
Tgfbr3, Trio, Zfp91

microRNA: mmu-miR-3088-3p
